Structure: larval abdomen
Species: Drosophila melanogaster
Database: Alliance of Genome Resources curated wild-type expression
Description: Any abdomen of the larva.
Identifier: FBbt:00001746
Parent terms: is a abdomen; is a larval tagma
Child terms with annotated genes: abdominal larval oenocyte group (87); larval abdominal segment (175); larval telson (40); larval abdominal sensillum (5); larval abdominal nerve (14); hypodermal muscle of larval abdomen (57)

Genes expressed here (13):
- Ir7g (Ionotropic receptor 7g): (third instar larval stage, in situ reporter) PMID:30315166
- Ir85a (Ionotropic receptor 85a): (third instar larval stage, in situ reporter) PMID:30315166
- Pcp (Pupal cuticle protein): (prepupal stage P4, northern) PMID:3079672
- Ms (Myosuppressin): (third instar larval stage, immunohistochemistry) PMID:22981378
- Ir68b (Ionotropic receptor 68b): (third instar larval stage, in situ reporter) PMID:30315166
- Ir10a (Ionotropic receptor 10a): (third instar larval stage, in situ reporter) PMID:30315166
- Ir76b (Ionotropic receptor 76b): (third instar larval stage, in situ reporter) PMID:30315166
- Ir67b (Ionotropic receptor 67b): (third instar larval stage, in situ reporter) PMID:30315166
- trsn (translin): (third instar larval stage, immunohistochemistry) PMID:17275950
- Ir7d (Ionotropic receptor 7d): (third instar larval stage, in situ reporter) PMID:30315166
- Ir94d (Ionotropic receptor 94d): (third instar larval stage, in situ reporter) PMID:30315166
- ATP7 (ATP7): (third instar larval stage, in situ reporter) PMID:22981378
- Ir56a (Ionotropic receptor 56a): (third instar larval stage, in situ reporter) PMID:30315166

Further genes annotated to more specific terms (252):
CG17841, side-VI, Btk, dpr17, CG17292, Decay, htl, salm, tj, NetA, ssp6, bab2, shakB, sr, CG4860, Dad, Awh, B-H1, kn, rpr, heca, dl, Abd-B, dpp, Act57B,
Gtpx, Dnaaf4, Ndg, caps, vg, dock, CG18609, Csp, dila, Gagr, dyl, Hnf4, Kr, loco, mthl10, drl, svp, nSyb, shep, Wnt5, NetB, puc, CG17562, CG8066, Lnk,
CG4629, lms, mtSSB, TrpA1, l(3)02104, dve, fend, gsb-n, hh, CG7920, Nos, Ntan1, rept, Pbgs, Fkbp59, Pburs, Agpat3, anox, pum, mirr, lz, CG11151, side-IV, Ten-m, cact,
Apoltp, esg, TfAP-2, Atet, D, moody, Tl, ato, btl, daw, prd, gce, rho, Doc1, l(3)H94, pk, tx, CaMKII, gsb, Nep4, betaTub56D, Myo31DF, en, Dr, eve,
Mp20, Rh5, tau, salr, bond, CG9743, Ptx1, Wnt4, vir-1, trol, spz5, Alas, CycE, Eaat2, Octbeta3R, tnc, hkb, prc, spidey, caup, ago, FarO, Fur1, Rx, NT1,
ci, Ect3, Cpr, bnl, CG14615, pinta, mir-310, crp, CG6867, LamC, Nhe2, CG1572, LpR1, Ilk, unc-45, mspo, SP1173, CROT, e, betaTub60D, CAP, Desat1, zfh1, robo1, Crz,
Doc2, Con, mir-965, unc-5, dpr10, Hsp83, Kap3, wg, Idh, Nagk, Vajk4, Sulf1, Eip93F, ptc, Klp64D, CG16798, vvl, bab1, dsx, eyg, rost, gcm, CG3036, ct, toe,
org-1, Doc3, Cat, fz3, Appl, CadN, l(3)A6-3-56, ftz, Ude, Ama, SREBP, CCT3, Cyp4g1, nau, abd-A, tey, Mes2, ACC, CG9876, Mcad, spz, Cdk1, Octbeta2R, dap, edl,
Cyt-b5, pnt, Dll, ATP6AP2, repo, Gr28b, CG11883, Myo61F, sNPF-R, Met, TyrR, Msp300, H15, Jheh2, Acox3, hid, ninaG, Pax, Men, nub, cad, Dop2R, slou, Drl-2, LpR2,
ITP, l(2)00297, alien, Jra, al, ko, cora, Poxm, CG5532, Rh6, Ip6k, tsh, ap, TyrRII, stan, EcR, lola, sd, CG2765, CG3328, bon, Octbeta1R, Tg, dimm, fray,
pros, Hsp26
